# positive regulation of cytosolic calcium ion concentration (GO:0007204)

Organism: Danio rerio
Source: FishEnrichr library GO Biological Process 2018
Set type: genes annotated to a Gene Ontology biological process

Genes (51):
- p2ry8 (P2Y receptor family member 8)
- ptgir (prostaglandin I2 receptor)
- si:dkey-96n2
- si:ch211-132e22
- tbxa2r (thromboxane A2 receptor)
- adcyap1a (adenylate cyclase activating polypeptide 1a)
- c3ar1 (C3a anaphylatoxin chemotactic receptor)
- c5ar1 (complement C5a receptor 1)
- ora5 (olfactory receptor class A related 5)
- cmklr1 (chemokine-like receptor 1)
- adra1ba (adrenoceptor alpha 1Ba)
- lpar6b (lysophosphatidic acid receptor 6b)
- adra1ab (adrenoceptor alpha 1Ab)
- tm4sf21b (transmembrane 4 L six family member 21b)
- ackr4b (atypical chemokine receptor 4b)
- adra1aa (adrenoceptor alpha 1Aa)
- lpar4 (lysophosphatidic acid receptor 4)
- gpr20 (G protein-coupled receptor 20)
- gpr55a (G protein-coupled receptor 55a)
- ptger4c (prostaglandin E receptor 4 (subtype EP4) c)
- ccr12a (chemokine (C-C motif) receptor 12a)
- adra1bb (adrenoceptor alpha 1Bb)
- si:ch211-132p1
- ccr6b (C-C motif chemokine receptor 6b)
- adcyap1b (adenylate cyclase activating polypeptide 1b)
- si:dkey-117a8
- LOC100333265 (proteinase-activated receptor 3)
- rxfp3 (relaxin family peptide receptor 3)
- ccr6a (C-C motif chemokine receptor 6a)
- ptger1a (prostaglandin E receptor 1a (subtype EP1))
- si:ch211-137j23
- gpr65 (G protein-coupled receptor 65)
- gpr35
- LOC101887081 (atypical chemokine receptor 2)
- cxcr2 (C-X-C motif chemokine receptor 2)
- p2ry10 (P2Y receptor family member 10)
- ptger3 (prostaglandin E receptor 3 (subtype EP3))
- cxcr5 (chemokine (C-X-C motif) receptor 5)
- ccr12b
- cxcr3
- cabz01093075
- LOC100329768 (G protein-coupled receptor 20)
- ptger4b (prostaglandin E receptor 4 (subtype EP4) b)
- ccr8
- gng3 (G protein subunit gamma 3)
- ptger4a (prostaglandin E receptor 4 (subtype EP4) a)
- drd4-rs (dopamine receptor D4 related sequence)
- gpr174 (G protein-coupled receptor 174)
- ackr4a (atypical chemokine receptor 4a)
- f2r (coagulation factor II thrombin receptor)
- ccr7 (C-C motif chemokine receptor 7)
